GLS2 (Homo sapiens): relations recorded in MSigDB transcription factor motif sets

GLS2 has its expression controlled by MAX; MYC; SP1.